Relations of Homo sapiens H3C2 in curated interaction databases, through Pathway Commons (part 2 of 2)

H3C2 interacts with NCBP1 (BioGRID) [PMID 36089195]; NCBP3 (BioGRID) [PMID 34079125, 36089195]; NCOR1 (BioGRID) [PMID 12840002]; NELFB (IntAct/BioGRID) [PMID 29568061, 36089195]; NEPNP (BioGRID) [PMID 26527279]; NFATC2IP (BioGRID) [PMID 36089195]; NFE2L2 (BioGRID) [PMID 31687081]; NFIA (IntAct/BioGRID) [PMID 29568061]; NFIC (IntAct/BioGRID) [PMID 29568061]; NFRKB (BioGRID) [PMID 36089195]; NHP2 (BioGRID) [PMID 36089195]; NIP7 (IntAct/BioGRID) [PMID 29568061]; NIPBL (BioGRID) [PMID 34079125, 36089195]; NKAPD1 (BioGRID) [PMID 36089195]; NKX2-1 (BioGRID) [PMID 36089195]; NMNAT1 (BioGRID) [PMID 36089195]; NOC2L (IntAct) [PMID 16322561]; NOC3L (IntAct/BioGRID) [PMID 29568061]; NOL4 (BioGRID) [PMID 36089195]; NOL6 (IntAct/BioGRID) [PMID 29568061]; NOL7 (BioGRID) [PMID 36089195]; NOP14 (BioGRID) [PMID 36089195]; NOP2 (IntAct/BioGRID) [PMID 29568061, 36089195]; NOP58 (BioGRID) [PMID 36089195]; NPAT (BioGRID) [PMID 36089195].
H3C2 interacts with NPM1 (IntAct/DIP/BioGRID) [PMID 16107701, 18259216, 20080577, 25349213, 26527279, 29568061 and 1 more]; NR1H4 (BioGRID) [PMID 15471871]; NR2C1 (BioGRID) [PMID 36089195]; NR2C2 (BioGRID) [PMID 30463901, 36089195]; NR3C1 (BioGRID) [PMID 27803151]; NSD1 (BioGRID) [PMID 25494638, 26912663, 34079125, 36089195]; NSD2 (IntAct/BioGRID) [PMID 19481544, 25281560, 25494638, 26912663, 34079125, 34271259 and 1 more]; NSD3 (BioGRID) [PMID 25494638, 26912663, 33361816, 34079125, 34271259, 36089195]; NSL1 (BioGRID) [PMID 36089195]; NSMCE1 (BioGRID) [PMID 36089195]; NSRP1 (IntAct/BioGRID) [PMID 26527279, 29568061]; NUDCD2 (IntAct/BioGRID) [PMID 29568061]; NUMA1 (IntAct/BioGRID) [PMID 29568061, 34079125, 36089195]; NUPR1 (BioGRID) [PMID 32780723]; NUSAP1 (IntAct/BioGRID) [PMID 25281560, 29568061, 34079125, 36089195]; NXF1 (BioGRID) [PMID 29395067]; ORC2 (IntAct/BioGRID) [PMID 29568061, 36089195]; ORC4 (BioGRID) [PMID 36089195]; ORC5 (BioGRID) [PMID 36089195]; OTUD4 (BioGRID) [PMID 26527279]; PABPC1 (BioGRID) [PMID 26527279]; PAF1 (BioGRID) [PMID 22451921]; PAK1 (BioGRID) [PMID 12151336]; PALB2 (BioGRID) [PMID 22193777, 32041954]; PARN (BioGRID) [PMID 29395067].
H3C2 interacts with PARP1 (IntAct/DIP/BioGRID) [PMID 20080577, 20504901, 24463511, 28190768, 29568061, 32937373 and 3 more]; PARP10 (BioGRID) [PMID 15674325]; PARP2 (IntAct/BioGRID) [PMID 25281560, 28190768, 28514442, 33961781]; PAX5 (BioGRID) [PMID 31941781]; PAXIP1 (BioGRID) [PMID 17925232]; PBRM1 (IntAct/BioGRID) [PMID 20368734, 25281560, 26527279, 29568061, 34079125, 36089195]; PCGF1 (IntAct/BioGRID) [PMID 25281560, 36089195]; PCGF6 (IntAct/BioGRID) [PMID 29568061, 36089195]; PCM1 (BioGRID) [PMID 26496610]; PCNA (BioGRID) [PMID 26527279, 33029857]; PCNP (BioGRID) [PMID 26527279]; PCYT1A (BioGRID) [PMID 36089195]; PDHA1 (IntAct/BioGRID) [PMID 29128334]; PDS5A (IntAct/BioGRID) [PMID 29568061, 36089195]; PDS5B (IntAct/BioGRID) [PMID 29568061, 36089195]; PELP1 (BioGRID) [PMID 15456770, 20442285, 20448663]; PES1 (IntAct/BioGRID) [PMID 29568061, 36089195]; PEX1 (IntAct) [PMID 32814053]; PFKFB2 (BioGRID) [PMID 26527279]; PFKFB3 (BioGRID) [PMID 26527279]; PHC1 (BioGRID) [PMID 36089195]; PHC3 (BioGRID) [PMID 36089195]; PHF1 (BioGRID) [PMID 21167174, 29846670]; PHF10 (BioGRID) [PMID 26527279]; PHF12 (BioGRID) [PMID 36089195].
H3C2 interacts with PHF14 (BioGRID) [PMID 36089195]; PHF19 (BioGRID) [PMID 23104054]; PHF2 (BioGRID) [PMID 36089195]; PHF20 (IntAct/BioGRID) [PMID 16415788, 22449972, 33097091]; PHF20L1 (IntAct) [PMID 16415788]; PHF3 (IntAct/BioGRID) [PMID 29568061, 36089195]; PHF5A (BioGRID) [PMID 26527279]; PHF8 (IntAct/BioGRID) [PMID 20208542, 20346720, 20421419, 20531378, 20548336, 20622853 and 2 more]; PHIP (IntAct/BioGRID) [PMID 25281560, 31911655, 34079125, 36089195]; PHKG2 (IntAct) [PMID 26496610]; PIAS1 (BioGRID) [PMID 34537242, 36089195]; PIAS2 (BioGRID) [PMID 36089195]; PIAS4 (BioGRID) [PMID 36089195]; PIGK (BioGRID) [PMID 36089195]; PIKFYVE (BioGRID) [PMID 26157143]; PIN4 (BioGRID) [PMID 36089195]; PINX1 (IntAct/BioGRID) [PMID 25281560, 29568061, 36089195]; PITX1 (BioGRID) [PMID 36089195]; PKM (IntAct) [PMID 24606918]; PMF1 (BioGRID) [PMID 36089195]; PMS1 (BioGRID) [PMID 36089195]; POGZ (IntAct/BioGRID) [PMID 29568061, 36089195]; POLA1 (IntAct/BioGRID) [PMID 29568061, 30104407]; POLD2 (IntAct/BioGRID) [PMID 29568061]; POLD3 (IntAct/BioGRID) [PMID 29568061].
H3C2 interacts with POLDIP2 (IntAct/BioGRID) [PMID 29568061]; POLR1E (BioGRID) [PMID 36089195]; POLR1G (IntAct/BioGRID) [PMID 29568061]; POP1 (IntAct/BioGRID) [PMID 29568061]; POU2F1 (BioGRID) [PMID 36089195]; PPIE (IntAct) [PMID 20541251]; PPIL1 (IntAct/BioGRID) [PMID 29568061]; PPIL2 (IntAct/BioGRID) [PMID 29568061]; PPM1B (BioGRID) [PMID 26527279]; PPM1D (BioGRID) [PMID 23828041]; PPM1G (IntAct/BioGRID) [PMID 29568061]; PPP1CA (BioGRID) [PMID 23828041]; PPP1CB (BioGRID) [PMID 23828041]; PQBP1 (IntAct/BioGRID) [PMID 29568061]; PRC1 (IntAct/BioGRID) [PMID 25281560]; PRDM15 (BioGRID) [PMID 36089195]; PRDM16 (BioGRID) [PMID 30462309]; PRDM2 (BioGRID) [PMID 15964548, 36089195]; PRDM6 (BioGRID) [PMID 16537907]; PRELID3A (BioGRID) [PMID 26527279]; PRIM1 (IntAct/BioGRID) [PMID 29568061]; PRKACB (BioGRID) [PMID 34244791]; PRKCA (BioGRID) [PMID 20228790]; PRKCB (IntAct/DIP/BioGRID) [PMID 20228790]; PRKDC (IntAct/DIP/BioGRID) [PMID 20080577, 20504901, 22404984, 24463511, 26527279, 29568061].
H3C2 interacts with PRKN (IntAct) [PMID 32814053]; PRMT1 (BioGRID) [PMID 22451921]; PRMT5 (BioGRID) [PMID 14559996, 15485929, 15670829, 22231400, 26527279, 35046516]; PRMT7 (BioGRID) [PMID 22231400]; PRPF3 (IntAct/BioGRID) [PMID 26527279, 29568061]; PRPF31 (BioGRID) [PMID 26527279, 36089195]; PRPF4 (BioGRID) [PMID 26527279]; PRRC2A (BioGRID) [PMID 26527279]; PSEN1 (IntAct) [PMID 32814053]; PSEN2 (IntAct) [PMID 32814053]; PSIP1 (IntAct/BioGRID) [PMID 9865721, 26912663, 29568061, 34079125]; PSMB3 (IntAct/BioGRID) [PMID 29568061]; PSMD4 (BioGRID) [PMID 26527279]; PTBP2 (BioGRID) [PMID 36089195]; PTCD3 (IntAct/BioGRID) [PMID 29568061]; PTPN6 (BioGRID) [PMID 35938192]; PUM3 (BioGRID) [PMID 36089195]; PUS7 (IntAct/BioGRID) [PMID 29568061]; PWP1 (IntAct/BioGRID) [PMID 29568061]; PWWP2A (BioGRID) [PMID 36089195]; PWWP3B (BioGRID) [PMID 26912663]; PXN (BioGRID) [PMID 34079125]; QSER1 (BioGRID) [PMID 36089195]; RAB11A (BioGRID) [PMID 37232246]; RAB14 (BioGRID) [PMID 36089195].
H3C2 interacts with RAB3B (BioGRID) [PMID 34079125]; RAC1 (BioGRID) [PMID 19961560, 36089195]; RACGAP1 (IntAct/BioGRID) [PMID 29568061, 34079125, 36089195]; RACK1 (BioGRID) [PMID 20410295]; RAD18 (IntAct/BioGRID) [PMID 24981860, 29568061, 36089195]; RAD21 (IntAct/BioGRID) [PMID 26527279, 29568061]; RAD23A (BioGRID) [PMID 36089195]; RAD23B (IntAct/BioGRID) [PMID 25281560, 36089195]; RAD50 (IntAct/BioGRID) [PMID 26527279, 29568061]; RAD51B (IntAct/HPRD) [PMID 14595808]; RAD54B (BioGRID) [PMID 36089195]; RADX (BioGRID) [PMID 36089195]; RAG1 (BioGRID) [PMID 21256161]; RAI1 (BioGRID) [PMID 36089195]; RALBP1 (IntAct/BioGRID) [PMID 31980649]; RALY (BioGRID) [PMID 24981860, 26527279]; RAN (IntAct/BioGRID) [PMID 21179020, 26527279]; RARA (BioGRID) [PMID 16107701, 18259216, 20080577, 25349213, 26527279, 29568061 and 1 more]; RB1 (BioGRID) [PMID 36089195]; RBBP4 (IntAct/DIP/BioGRID) [PMID 11850410, 14718166, 16622419, 16728976, 19410544, 19410545 and 9 more]; RBBP5 (IntAct/BioGRID) [PMID 29568061, 36089195]; RBBP7 (IntAct/DIP/BioGRID) [PMID 16622419, 19410544, 20080577, 25330109, 26527279, 29263092 and 2 more]; RBM10 (BioGRID) [PMID 26527279]; RBM17 (BioGRID) [PMID 26527279]; RBM25 (BioGRID) [PMID 26527279].
H3C2 interacts with RBM28 (IntAct/BioGRID) [PMID 29568061]; RBM34 (IntAct/BioGRID) [PMID 29568061, 34079125, 36089195]; RBMX2 (BioGRID) [PMID 36089195]; RBPJ (BioGRID) [PMID 36089195, 36129980]; RC3H1 (BioGRID) [PMID 30209976]; RCC1 (BioGRID) [PMID 20347844]; RCC2 (IntAct/BioGRID) [PMID 29568061]; RCHY1 (BioGRID) [PMID 34091597]; RCL1 (BioGRID) [PMID 26527279, 36089195]; RCOR1 (IntAct/BioGRID) [PMID 16079794, 17529991]; RECQL (IntAct/BioGRID) [PMID 25281560, 36089195]; RECQL5 (IntAct/BioGRID) [PMID 25281560, 36089195]; REEP5 (BioGRID) [PMID 34079125]; RET (IntAct/BioGRID) [PMID 26496610]; REXO4 (BioGRID) [PMID 34079125, 36089195]; RFC1 (IntAct/BioGRID) [PMID 25281560, 29568061, 34079125, 36089195]; RFC2 (IntAct/BioGRID) [PMID 29568061, 36089195]; RFC3 (IntAct/BioGRID) [PMID 29568061, 36089195]; RFC4 (IntAct/BioGRID) [PMID 29568061, 36089195]; RFC5 (IntAct/BioGRID) [PMID 29568061, 36089195]; RFX5 (IntAct/BioGRID) [PMID 25281560, 29568061, 36089195]; RFXANK (BioGRID) [PMID 36089195]; RFXAP (IntAct/BioGRID) [PMID 29568061]; RIF1 (IntAct/BioGRID) [PMID 29568061, 34079125, 36089195]; RING1 (BioGRID) [PMID 36089195].
H3C2 interacts with RIOK1 (BioGRID) [PMID 21081503]; RIOX2 (BioGRID) [PMID 31165872, 36089195]; RLF (IntAct/BioGRID) [PMID 25281560, 34079125, 36089195]; RNASEH2A (IntAct/BioGRID) [PMID 29568061]; RNASEH2B (IntAct/BioGRID) [PMID 29568061]; RNASEH2C (BioGRID) [PMID 36089195]; RNF11 (IntAct) [PMID 32814053]; RNF138 (BioGRID) [PMID 32451438]; RNF168 (BioGRID) [PMID 36089195]; RNF169 (IntAct/BioGRID) [PMID 25281560, 36089195]; RNF2 (IntAct/BioGRID) [PMID 29568061, 36089195]; RNF220 (BioGRID) [PMID 36089195]; RNF4 (BioGRID) [PMID 29180619]; RPA1 (BioGRID) [PMID 28107649, 34079125, 36089195]; RPA2 (BioGRID) [PMID 28107649, 34079125]; RPL10 (IntAct) [PMID 26496610]; RPL10A (IntAct/BioGRID) [PMID 29568061]; RPL13 (IntAct/BioGRID) [PMID 29568061]; RPL13A (IntAct/BioGRID) [PMID 29568061]; RPL14 (BioGRID) [PMID 26527279]; RPL17 (BioGRID) [PMID 26527279]; RPL19 (IntAct/BioGRID) [PMID 26527279, 29568061]; RPL24 (BioGRID) [PMID 26527279]; RPL26 (BioGRID) [PMID 26527279]; RPL27 (BioGRID) [PMID 26527279].
H3C2 interacts with RPL27A (BioGRID) [PMID 26527279]; RPL29 (IntAct/BioGRID) [PMID 26527279, 29568061]; RPL3 (IntAct/BioGRID) [PMID 29568061]; RPL31 (IntAct/BioGRID) [PMID 26527279, 29568061]; RPL32 (IntAct/BioGRID) [PMID 26527279, 29568061]; RPL35 (BioGRID) [PMID 26527279]; RPL36 (BioGRID) [PMID 26527279]; RPL36A (IntAct/BioGRID) [PMID 29568061]; RPL37A (BioGRID) [PMID 26527279]; RPL39 (IntAct/BioGRID) [PMID 26527279, 29568061]; RPL5 (IntAct/BioGRID) [PMID 29568061]; RPL6 (BioGRID) [PMID 30598506]; RPL7A (BioGRID) [PMID 26527279]; RPL8 (IntAct/BioGRID) [PMID 29568061]; RPN1 (BioGRID) [PMID 34079125]; RPN2 (BioGRID) [PMID 34079125]; RPP30 (IntAct) [PMID 29568061]; RPS10 (BioGRID) [PMID 26527279]; RPS12 (BioGRID) [PMID 26527279]; RPS14 (BioGRID) [PMID 26527279]; RPS17 (BioGRID) [PMID 26527279]; RPS18 (BioGRID) [PMID 26527279]; RPS20 (BioGRID) [PMID 26527279]; RPS21 (BioGRID) [PMID 26527279]; RPS26 (BioGRID) [PMID 26527279].
H3C2 interacts with RPS27A (BioGRID) [PMID 26527279, 33961781]; RPS28 (BioGRID) [PMID 26527279]; RPS6KA3 (IntAct/BioGRID) [PMID 10436156, 31980649]; RPS6KA5 (BioGRID) [PMID 15010469]; RPS7 (BioGRID) [PMID 26527279]; RPS9 (IntAct/BioGRID) [PMID 29568061]; RRBP1 (IntAct/BioGRID) [PMID 29568061]; RREB1 (BioGRID) [PMID 36089195]; RRP12 (IntAct/BioGRID) [PMID 29568061]; RRP15 (BioGRID) [PMID 36089195]; RRP1B (IntAct/BioGRID) [PMID 29568061, 36089195]; RSBN1 (IntAct/BioGRID) [PMID 29568061]; RSBN1L (IntAct/BioGRID) [PMID 29568061]; RSF1 (IntAct/BioGRID) [PMID 25281560, 28855339, 33961781, 34079125, 34786730, 36089195]; RSL1D1 (IntAct/BioGRID) [PMID 29568061]; RTF2 (IntAct/BioGRID) [PMID 29568061]; RUVBL1 (IntAct) [PMID 24463511, 29643506]; RUVBL2 (IntAct) [PMID 24463511, 29643506]; S100A6 (IntAct/BioGRID) [PMID 29568061]; SAMD1 (BioGRID) [PMID 36089195]; SARNP (IntAct/BioGRID) [PMID 29568061, 34079125]; SART1 (BioGRID) [PMID 26527279]; SATB1 (BioGRID) [PMID 36089195]; SBNO1 (BioGRID) [PMID 36089195]; SCAF11 (BioGRID) [PMID 36089195].
H3C2 interacts with SCMH1 (BioGRID) [PMID 36089195]; SCML2 (BioGRID) [PMID 36089195]; SDAD1 (IntAct/BioGRID) [PMID 29568061]; SENP6 (IntAct/BioGRID) [PMID 29568061]; SENP7 (BioGRID) [PMID 36089195]; SERBP1 (BioGRID) [PMID 26527279]; SET (IntAct/BioGRID) [PMID 15100215, 19358706, 29568061]; SETD1A (BioGRID) [PMID 19410543, 23453808, 23870121]; SETD1B (BioGRID) [PMID 17355966, 23870121]; SETD2 (BioGRID) [PMID 16118227, 27528607]; SETD7 (IntAct/BioGRID) [PMID 11779497, 12540855, 15525938, 16415881, 22403242]; SETDB1 (BioGRID/HPRD) [PMID 11252719, 11791185, 21243721, 32451438]; SETX (BioGRID) [PMID 36089195]; SF3A1 (BioGRID) [PMID 26527279]; SF3A2 (BioGRID) [PMID 26527279]; SF3A3 (BioGRID) [PMID 26527279]; SF3B1 (BioGRID) [PMID 26527279, 29764937]; SF3B2 (BioGRID) [PMID 26527279, 29764937]; SF3B3 (BioGRID) [PMID 26527279]; SF3B5 (BioGRID) [PMID 26527279]; SFMBT1 (BioGRID) [PMID 17599839]; SGF29 (IntAct) [PMID 21685874]; SGO1 (BioGRID) [PMID 36089195]; SGO2 (BioGRID) [PMID 36089195]; SH3GLB1 (IntAct) [PMID 32814053].
H3C2 interacts with SHCBP1 (IntAct/BioGRID) [PMID 29568061]; SHLD3 (IntAct) [PMID 29656893]; SHPRH (IntAct/BioGRID) [PMID 25281560, 28400511, 31434570, 34079125, 36089195]; SIN3A (IntAct/BioGRID) [PMID 29568061, 36089195]; SIN3B (BioGRID) [PMID 36089195]; SIRT1 (BioGRID) [PMID 19270680]; SIRT2 (BioGRID) [PMID 19270680, 19801601]; SIRT3 (BioGRID) [PMID 29136592]; SIRT6 (BioGRID) [PMID 34750509]; SIRT7 (BioGRID) [PMID 16618798]; SKIC8 (BioGRID) [PMID 22451921]; SLAIN2 (BioGRID) [PMID 26527279]; SLC16A11 (IntAct) [PMID 28666119]; SLC7A5 (BioGRID) [PMID 26944194]; SLFN11 (BioGRID) [PMID 33536335, 33863777]; SLX9 (BioGRID) [PMID 36089195]; SMARCA1 (IntAct/BioGRID) [PMID 16728976, 29568061, 34079125, 36089195]; SMARCA2 (BioGRID) [PMID 20011120]; SMARCA4 (BioGRID) [PMID 15616580, 20011120, 26527279, 34079125, 36089195]; SMARCA5 (IntAct/BioGRID) [PMID 11691835, 15616580, 23319141, 29568061, 34079125, 36089195]; SMARCAD1 (BioGRID) [PMID 36089195]; SMARCB1 (IntAct/BioGRID) [PMID 31759698, 36089195]; SMARCC1 (BioGRID) [PMID 26527279, 36089195]; SMARCC2 (IntAct/BioGRID) [PMID 26527279, 29568061, 34079125, 36089195]; SMARCD1 (BioGRID) [PMID 26527279].
H3C2 interacts with SMARCE1 (BioGRID) [PMID 26527279, 36089195]; SMC1A (IntAct/BioGRID) [PMID 26527279, 29568061, 36089195]; SMC3 (IntAct/BioGRID) [PMID 26527279, 29568061, 36089195]; SMC6 (IntAct/BioGRID) [PMID 25281560, 36089195]; SMCHD1 (IntAct/BioGRID) [PMID 25281560, 29568061, 34079125, 36089195]; SMU1 (IntAct/BioGRID) [PMID 29568061]; SNAI1 (IntAct/BioGRID) [PMID 20389281]; SNCA (IntAct/BioGRID) [PMID 32814053, 36634849]; SNRNP70 (BioGRID) [PMID 26527279, 29764937]; SNRPA (IntAct/BioGRID) [PMID 29568061]; SNRPA1 (BioGRID) [PMID 26527279]; SNRPC (BioGRID) [PMID 26527279]; SNRPD2 (BioGRID) [PMID 26527279]; SNRPD3 (BioGRID) [PMID 26527279]; SNRPG (IntAct/BioGRID) [PMID 29568061]; SNW1 (IntAct/BioGRID) [PMID 29568061]; SOX9 (BioGRID) [PMID 36089195]; SPAG7 (IntAct/BioGRID) [PMID 29568061]; SPATS2L (IntAct/BioGRID) [PMID 29568061]; SPDL1 (IntAct/BioGRID) [PMID 29568061]; SPEN (BioGRID) [PMID 34079125, 36089195]; SPHK2 (BioGRID) [PMID 19729656]; SPIN1 (BioGRID) [PMID 26527279]; SPINDOC (BioGRID) [PMID 26527279]; SPTAN1 (BioGRID) [PMID 26527279].
H3C2 interacts with SPTBN1 (BioGRID) [PMID 26527279]; SPTY2D1 (BioGRID) [PMID 33961781]; SQSTM1 (BioGRID) [PMID 34079125]; SRBD1 (IntAct/BioGRID) [PMID 25281560, 36089195]; SRCAP (IntAct/BioGRID) [PMID 24463511, 34079125, 36089195]; SRFBP1 (IntAct/BioGRID) [PMID 29568061]; SRP72 (IntAct/BioGRID) [PMID 29568061]; SRPK1 (BioGRID) [PMID 34079125]; SRRM1 (BioGRID) [PMID 36089195]; SRRM2 (BioGRID) [PMID 26527279]; SRSF7 (BioGRID) [PMID 26527279]; SSB (IntAct/BioGRID) [PMID 29568061]; SSBP1 (BioGRID) [PMID 26527279, 36089195]; SSR1 (BioGRID) [PMID 34079125]; SSRP1 (IntAct/BioGRID) [PMID 15616580, 24463511, 26527279, 28514442, 29568061, 33961781 and 1 more]; STAG1 (IntAct/BioGRID) [PMID 29568061, 36089195]; STAG2 (IntAct/BioGRID) [PMID 29568061, 36089195]; STAU1 (IntAct/BioGRID) [PMID 29568061]; STEEP1 (IntAct/BioGRID) [PMID 29568061, 36089195]; STK36 (BioGRID) [PMID 26527279]; STK38 (BioGRID) [PMID 26527279]; STK38L (BioGRID) [PMID 26527279]; SUMO3 (BioGRID) [PMID 36089195]; SUPT16H (IntAct/BioGRID) [PMID 24463511, 26527279, 28514442, 29568061, 33961781, 35320725 and 1 more]; SUPT20H (IntAct/BioGRID) [PMID 29568061].
H3C2 interacts with SUPT5H (BioGRID) [PMID 33961781]; SUPT6H (BioGRID) [PMID 26527279, 33961781]; SURF4 (BioGRID) [PMID 36089195]; SUV39H1 (IntAct/BioGRID/HPRD) [PMID 10949293, 11242053, 16409643, 16449642, 16858404, 33691908 and 1 more]; SUZ12 (IntAct/BioGRID) [PMID 24457600, 24981860, 34079125, 36089195]; SYNE3 (BioGRID) [PMID 34079125]; TADA2B (IntAct/BioGRID) [PMID 29568061]; TAF1 (IntAct/BioGRID) [PMID 14731392, 20393127, 29568061, 34056863, 36089195]; TAF15 (BioGRID) [PMID 8598932]; TAF1A (BioGRID) [PMID 15136563]; TAF1B (BioGRID) [PMID 15136563]; TAF2 (IntAct/BioGRID) [PMID 29568061]; TAF4 (IntAct/BioGRID) [PMID 26527279, 29568061]; TAF5 (IntAct/BioGRID) [PMID 29568061]; TAF6 (IntAct/BioGRID) [PMID 29568061]; TAF6L (IntAct/BioGRID) [PMID 29568061]; TAF9 (IntAct/BioGRID) [PMID 29568061]; TBL1XR1 (BioGRID) [PMID 36089195]; TBP (IntAct/BioGRID) [PMID 29568061]; TCF20 (BioGRID) [PMID 36089195]; TCOF1 (BioGRID) [PMID 26527279]; TDP2 (IntAct/BioGRID) [PMID 29568061]; TEAD1 (BioGRID) [PMID 36089195]; TECR (BioGRID) [PMID 36089195]; TFAP2A (BioGRID) [PMID 36089195].
H3C2 interacts with THAP7 (BioGRID) [PMID 15561719]; THBS1 (IntAct/BioGRID) [PMID 29568061]; THOC3 (BioGRID) [PMID 36089195]; THRAP3 (BioGRID) [PMID 26527279]; THYN1 (BioGRID) [PMID 36089195]; TIMELESS (BioGRID) [PMID 33961781, 36089195]; TLE3 (BioGRID) [PMID 28689657]; TLK1 (IntAct/BioGRID) [PMID 29568061]; TLK2 (BioGRID) [PMID 24981860]; TMA16 (BioGRID) [PMID 36089195]; TMA7 (IntAct/BioGRID) [PMID 29568061]; TMOD3 (BioGRID) [PMID 26527279]; TMPO (IntAct/BioGRID) [PMID 26527279, 29568061, 36089195]; TOMM70 (IntAct) [PMID 36217030]; TONSL (IntAct/BioGRID) [PMID 25281560, 26527279, 28514442, 29568061, 33961781]; TOP1 (IntAct/BioGRID) [PMID 20504901, 29568061, 34079125, 36089195]; TOP2A (BioGRID) [PMID 20504901, 34079125, 36089195]; TOP2B (BioGRID) [PMID 34079125, 36089195]; TOP3B (IntAct/BioGRID) [PMID 24981860]; TOPBP1 (BioGRID) [PMID 36089195]; TP53BP1 (IntAct/BioGRID) [PMID 16415788, 17190600]; TPM1 (IntAct/BioGRID) [PMID 29568061]; TPR (IntAct/BioGRID) [PMID 29568061]; TPX2 (IntAct/BioGRID) [PMID 29568061, 34079125, 36089195]; TRAF4 (BioGRID) [PMID 35895752].
H3C2 interacts with TRIM21 (BioGRID) [PMID 26527279]; TRIM24 (BioGRID) [PMID 21164480, 29021135, 29129908, 32677374, 34079125, 35332266 and 2 more]; TRIM28 (BioGRID) [PMID 20424263, 35969079]; TRIM29 (BioGRID) [PMID 26095369]; TRIM33 (BioGRID) [PMID 22196728, 36098557, 36430693]; TRIM36 (BioGRID) [PMID 34079125]; TRIM67 (BioGRID) [PMID 36215168]; TRIP12 (BioGRID) [PMID 34079125, 36089195]; TRIR (BioGRID) [PMID 36089195]; TRMT6 (BioGRID) [PMID 36089195]; TRMT61A (BioGRID) [PMID 36089195]; TRRAP (IntAct/BioGRID) [PMID 24463511, 29568061, 36089195]; TRUB1 (BioGRID) [PMID 36089195]; TSHZ3 (BioGRID) [PMID 36089195]; TSPYL5 (BioGRID) [PMID 35772497]; TSR1 (IntAct/BioGRID) [PMID 29568061, 36089195]; TSSK6 (BioGRID) [PMID 15870294]; TTR (IntAct) [PMID 32814053]; TUBA1B (BioGRID) [PMID 36089195]; U2SURP (BioGRID) [PMID 26527279]; UBB (IntAct) [PMID 21179020]; UBE2A (BioGRID) [PMID 24981860]; UBE2K (BioGRID) [PMID 32451438]; UBE2M (BioGRID) [PMID 28581483]; UBE2O (BioGRID) [PMID 36089195].
H3C2 interacts with UBN1 (IntAct/BioGRID) [PMID 24981860, 25281560, 29568061]; UBN2 (IntAct/BioGRID) [PMID 24981860, 25281560, 34079125]; UBR4 (IntAct/BioGRID) [PMID 29568061]; UBR7 (IntAct/BioGRID) [PMID 19410544, 25281560, 26527279, 28514442, 29568061, 30923315 and 4 more]; UBTF (BioGRID) [PMID 34079125, 36089195]; UHRF1 (IntAct/BioGRID/HPRD) [PMID 14993289, 17967883, 22064703, 22096602, 25281560, 29506131 and 12 more]; UHRF2 (BioGRID) [PMID 22064703, 28004105, 29506131, 34766381, 36089195]; UIMC1 (IntAct/BioGRID) [PMID 29568061, 36089195]; UNG (IntAct/BioGRID) [PMID 25281560, 36089195]; USP3 (IntAct/BioGRID) [PMID 25281560]; USP38 (BioGRID) [PMID 33240782]; USP39 (IntAct/BioGRID) [PMID 29568061, 36089195]; USP48 (IntAct/BioGRID) [PMID 25281560, 29568061, 33903120, 36089195]; USP7 (BioGRID) [PMID 32884836]; UTP3 (IntAct/BioGRID) [PMID 29568061]; UTP4 (BioGRID) [PMID 36089195]; VEZF1 (BioGRID) [PMID 36089195]; VIRMA (BioGRID) [PMID 29507755]; VPS72 (IntAct) [PMID 24463511]; VRK1 (IntAct/BioGRID) [PMID 25281560, 34079125, 36089195]; WAPL (IntAct/BioGRID) [PMID 29568061, 36089195]; WDR12 (BioGRID) [PMID 36089195]; WDR43 (BioGRID) [PMID 36089195]; WDR5 (IntAct/BioGRID) [PMID 15960974, 16600877, 16829959, 16829960, 16946699, 17041588 and 8 more]; WDR55 (IntAct/BioGRID) [PMID 29568061].
H3C2 interacts with WDR70 (BioGRID) [PMID 36089195]; WDR76 (IntAct/BioGRID) [PMID 25281560, 27248496, 31353912, 36089195]; WDR77 (BioGRID) [PMID 26527279]; WFS1 (IntAct) [PMID 32814053]; WIZ (IntAct/BioGRID) [PMID 29568061, 33961781, 34079125, 36089195]; WWC1 (BioGRID) [PMID 16684779]; XPC (IntAct/BioGRID) [PMID 25281560, 28514442, 33961781, 36089195]; XRCC1 (IntAct/BioGRID) [PMID 29568061, 33961781, 34079125]; XRCC5 (IntAct/DIP/BioGRID) [PMID 20080577, 20504901, 24463511, 26527279, 29568061, 34079125 and 1 more]; XRCC6 (IntAct/DIP/BioGRID) [PMID 20080577, 20504901, 21187428, 24463511, 25281560, 26527279 and 4 more]; YBX3 (BioGRID) [PMID 26527279]; YEATS4 (BioGRID) [PMID 29437725]; YPEL5 (BioGRID) [PMID 26527279]; YWHAB (BioGRID) [PMID 16246723, 25330109]; YWHAE (IntAct/BioGRID) [PMID 16246723, 19766566, 25330109]; YWHAG (BioGRID) [PMID 16246723, 25330109]; YWHAZ (IntAct/BioGRID) [PMID 16246723, 18418070, 19766566, 25330109]; YY1 (IntAct/BioGRID) [PMID 29568061, 36089195]; ZBTB10 (IntAct/BioGRID) [PMID 29568061, 36089195]; ZBTB24 (BioGRID) [PMID 32865561, 36089195]; ZBTB9 (BioGRID) [PMID 36089195]; ZC3H18 (BioGRID) [PMID 36089195]; ZC3H4 (IntAct/BioGRID) [PMID 29568061]; ZCCHC9 (BioGRID) [PMID 36089195]; ZDHHC17 (IntAct/BioGRID) [PMID 24705354].
H3C2 interacts with ZEB2 (BioGRID) [PMID 36089195]; ZFP1 (BioGRID) [PMID 36089195]; ZFP82 (BioGRID) [PMID 36089195]; ZFP91 (IntAct/BioGRID) [PMID 29568061, 36089195]; ZFR (IntAct/BioGRID) [PMID 29568061]; ZHX3 (BioGRID) [PMID 36089195]; ZKSCAN4 (IntAct/BioGRID) [PMID 29568061, 36089195]; ZKSCAN8 (IntAct/BioGRID) [PMID 29568061, 36089195]; ZMAT2 (IntAct/BioGRID) [PMID 25281560, 29568061, 34079125]; ZMYM2 (IntAct/BioGRID) [PMID 29568061, 36089195]; ZMYM3 (BioGRID) [PMID 36089195]; ZMYM4 (IntAct/BioGRID) [PMID 29568061, 36089195]; ZMYND11 (BioGRID) [PMID 26655721, 35705031]; ZMYND8 (BioGRID) [PMID 25593309, 26655721]; ZNF12 (BioGRID) [PMID 36089195]; ZNF131 (BioGRID) [PMID 36089195]; ZNF136 (BioGRID) [PMID 36089195]; ZNF146 (IntAct/BioGRID) [PMID 29568061, 36089195]; ZNF148 (BioGRID) [PMID 36089195]; ZNF174 (BioGRID) [PMID 36089195]; ZNF184 (BioGRID) [PMID 36089195]; ZNF226 (BioGRID) [PMID 36089195]; ZNF24 (BioGRID) [PMID 36089195]; ZNF257 (IntAct/BioGRID) [PMID 25281560]; ZNF280C (BioGRID) [PMID 34079125, 36089195].
H3C2 interacts with ZNF280D (BioGRID) [PMID 34079125, 36089195]; ZNF281 (IntAct/BioGRID) [PMID 29568061, 36089195]; ZNF292 (IntAct/BioGRID) [PMID 29568061, 36089195]; ZNF362 (BioGRID) [PMID 36089195]; ZNF384 (BioGRID) [PMID 36089195]; ZNF462 (BioGRID) [PMID 36089195]; ZNF512 (IntAct/BioGRID) [PMID 25281560, 29568061, 34079125, 36089195]; ZNF512B (IntAct/BioGRID) [PMID 25281560, 29568061, 34079125, 36089195]; ZNF521 (BioGRID) [PMID 31941781]; ZNF638 (IntAct/BioGRID) [PMID 29568061]; ZNF644 (IntAct/BioGRID) [PMID 29568061, 33961781, 34079125, 36089195]; ZNF680 (BioGRID) [PMID 36089195]; ZNF691 (IntAct/BioGRID) [PMID 29568061]; ZNF711 (IntAct/BioGRID) [PMID 25281560]; ZNF780A (IntAct/BioGRID) [PMID 29568061, 36089195]; ZNF8 (BioGRID) [PMID 36089195]; ZNF813 (BioGRID) [PMID 36089195]; ZNF830 (IntAct/BioGRID) [PMID 29568061]; ZNF845 (BioGRID) [PMID 36089195]; ZRANB1 (BioGRID) [PMID 35944360]; ZRANB2 (IntAct/BioGRID) [PMID 29568061]; ZSCAN18 (BioGRID) [PMID 36089195]; ZSCAN21 (IntAct/BioGRID) [PMID 29568061, 36089195]; ZSCAN26 (BioGRID) [PMID 36089195].
H3C2 is affected by double-stranded DNA (IntAct) [PMID 14681455, 21812398, 24311584].
H3C2 is in a complex with ACTB (CORUM) [PMID 17620012]; ASF1A (CORUM) [PMID 14718166, 15664198, 22407294]; ASF1B (CORUM) [PMID 14718166, 15664198]; BANF1 (CORUM) [PMID 17620012]; BANF2 (CORUM) [PMID 17620012]; C1QBP (CORUM) [PMID 17620012]; CDAN1 (CORUM) [PMID 22407294]; CHAF1A (CORUM) [PMID 14718166, 15664198]; CHAF1B (CORUM) [PMID 14718166, 15664198]; CHD4 (CORUM) [PMID 17620012]; CHEK2 (CORUM) [PMID 15664198]; CREBBP (CORUM) [PMID 15607978]; DNTT (CORUM) [PMID 12786946]; DNTTIP2 (CORUM) [PMID 12786946]; DPY30 (CORUM) [PMID 17620012]; EMD (CORUM) [PMID 17620012]; H1-1 (CORUM) [PMID 17620012]; H2AC20 (CORUM) [PMID 12786946]; H2AC4 (IntAct) [PMID 14681455, 21812398]; H2AC8 (IntAct) [PMID 14681455, 21812398]; H2AZ1 (IntAct) [PMID 14681455, 24311584]; H2AZ2 (IntAct) [PMID 14681455, 24311584]; H2BC11 (IntAct) [PMID 14681455, 21812398, 24311584]; H2BC21 (CORUM) [PMID 12786946]; H4C1 (IntAct/CORUM) [PMID 12786946, 14681455, 14718166, 15607978, 21812398, 22407294 and 2 more].
H3C2 is in a complex with H4C11 (IntAct/CORUM) [PMID 12786946, 14681455, 14718166, 15607978, 21812398, 22407294 and 2 more]; H4C12 (IntAct/CORUM) [PMID 12786946, 14681455, 14718166, 15607978, 21812398, 22407294 and 2 more]; H4C13 (IntAct/CORUM) [PMID 12786946, 14681455, 14718166, 15607978, 21812398, 22407294 and 2 more]; H4C14 (IntAct/CORUM) [PMID 12786946, 14681455, 14718166, 15607978, 21812398, 22407294 and 2 more]; H4C15 (IntAct/CORUM) [PMID 12786946, 14681455, 14718166, 15607978, 21812398, 22407294 and 2 more]; H4C16 (IntAct/CORUM) [PMID 12786946, 14681455, 14718166, 15607978, 21812398, 22407294 and 2 more]; H4C2 (IntAct/CORUM) [PMID 12786946, 14681455, 14718166, 15607978, 21812398, 22407294 and 2 more]; H4C3 (IntAct/CORUM) [PMID 12786946, 14681455, 14718166, 15607978, 21812398, 22407294 and 2 more]; H4C4 (IntAct/CORUM) [PMID 12786946, 14681455, 14718166, 15607978, 21812398, 22407294 and 2 more]; H4C5 (IntAct/CORUM) [PMID 12786946, 14681455, 14718166, 15607978, 21812398, 22407294 and 2 more]; H4C6 (IntAct/CORUM) [PMID 12786946, 14681455, 14718166, 15607978, 21812398, 22407294 and 2 more]; H4C8 (IntAct/CORUM) [PMID 12786946, 14681455, 14718166, 15607978, 21812398, 22407294 and 2 more]; H4C9 (IntAct/CORUM) [PMID 12786946, 14681455, 14718166, 15607978, 21812398, 22407294 and 2 more]; HAT1 (CORUM) [PMID 14718166]; HDAC1 (CORUM) [PMID 17620012]; HDAC3 (CORUM) [PMID 17620012]; HES1 (CORUM) [PMID 15607978]; HIRA (CORUM) [PMID 15664198]; HNRNPU (CORUM) [PMID 17620012]; IPO4 (CORUM) [PMID 14718166, 22407294]; KAT2B (CORUM) [PMID 15607978]; LMNA (CORUM) [PMID 17620012]; LMNB1 (CORUM) [PMID 17620012]; LMO7 (CORUM) [PMID 17620012]; MCM2 (CORUM) [PMID 17620012, 26186914].
H3C2 is in a complex with MCM4 (CORUM) [PMID 17620012]; MCM6 (CORUM) [PMID 17620012]; MED4 (CORUM) [PMID 17620012]; NASP (CORUM) [PMID 14718166, 15664198]; NMI (CORUM) [PMID 17620012]; NONO (CORUM) [PMID 15607978]; PARP1 (CORUM) [PMID 15607978]; POLR2A (CORUM) [PMID 15607978]; RB1 (CORUM) [PMID 17620012]; RBBP4 (CORUM) [PMID 14718166]; RBL1 (CORUM) [PMID 17620012]; RBL2 (CORUM) [PMID 17620012]; RCOR1 (CORUM) [PMID 17620012]; SAP130 (CORUM) [PMID 17620012]; SAP18 (CORUM) [PMID 17620012]; SMARCB1 (CORUM) [PMID 17620012]; SMARCC1 (CORUM) [PMID 17620012]; SMARCC2 (CORUM) [PMID 17620012]; SPTAN1 (CORUM) [PMID 17620012]; SRC (CORUM) [PMID 15607978]; SRSF1 (CORUM) [PMID 26186914]; ST13 (CORUM) [PMID 15664198]; TBL1XR1 (CORUM) [PMID 17620012]; TBL1Y (CORUM) [PMID 17620012]; TLE1 (CORUM) [PMID 9334241].
H3C2 is in a complex with TRIM28 (CORUM) [PMID 17620012].